3b,7b,12a-Trihydroxy-5a-Cholanoic acid
Homo sapiens, Harmonizome dataset HMDB Metabolites of Enzymes

Link: http://www.hmdb.ca/metabolites/HMDB00427
Set type: metabolite
Association: protein-metabolite associations by manual literature curation
Measurement: association by literature curation

Genes (9):
ABCB11, ABCC3, FABP6, SLC10A1, SLC10A2, SLCO1A2, SLCO1B1, SLCO1B3, SLCO4A1
